Relations of Homo sapiens SARM1 in MSigDB transcription factor motif sets, through Pathway Commons

SARM1 has its expression controlled by EGR1; EGR2; FOXA1; HNF1A; LEF1; MYB; NKX2-1; REST; STAT5A; STAT5B.